Disease: Neurocutaneous Melanosis
Species: Rattus norvegicus
Database: Rat Genome Database disease ontology annotations
Identifier: DOID:9004672
Synonyms: NCMS; Neurocutaneous melanosis syndrome; NEUROMELANOSIS
Parent terms: is a Melanosis; is a Neurocutaneous Syndromes
Evidence codes: ISO sequence orthology

Genes annotated directly (1):
- Nras (NRAS proto-oncogene, GTPase): ISO from CTD; ISO from OMIM; ISO from ClinVar PMID:10821536
